Organism: Homo sapiens
Source: GenCC gene-disease validity submissions

Genes (1):
- TRPV4 (transient receptor potential cation channel subfamily V member 4): supportive (autosomal dominant, Orphanet) PMID:22791502; definitive (autosomal dominant, G2P) PMID:19232556 PMID:20425821

Disease: metatropic dysplasia
Identifier: MONDO:0007986
